Organism: Mus musculus
Source: MSigDB 2026.2.Mm, Mammalian Phenotype Ontology

Members (5):
Trim71, Grhl2, Lmo4, Scube1, Hes1

Gene list: MP_EVERTED_EMBRYONIC_NEUROEPITHELIUM
an inside-out appearance of the embryonic neuroepithelium characteristic of defective primary neurulation resulting from failure of neural fold elevation; everted neural folds assume a convex instead of a concave morphology and fail to bend toward each other and fuse at the dorsal midline leading to exencephaly
Exact source: MP:0012686
